Disease: neural tube defect
Species: Danio rerio
Database: Alliance of Genome Resources disease annotations
Description: A physical disorder characterized by incomplete closure of the neural tube.
Identifier: DOID:0080074
Synonyms: Acrania; acranias; craniorachischises; Craniorachischisis; developmental neural tube defects; Diastematomyelia
Parent terms: is a physical disorder; is a Nervous System Malformations
Child terms with annotated genes: parietal foramina (4); myelomeningocele (2); anencephaly (17); spina bifida (23); Encephalocele (13)
Evidence codes: IC inferred by curator; IEA electronic annotation; TAS traceable author statement

Associated genes (20):
- cbsa (cystathionine beta-synthase a): implicated via orthology, IEA based on CBS (Hsa)
- cbsb (cystathionine beta-synthase b): implicated via orthology, IEA based on CBS (Hsa)
- col6a4a (collagen, type VI, alpha 4a): implicated via orthology, IEA based on COL6A5 (Hsa)
- dync2i2 (dynein 2 intermediate chain 2): implicated, IC PMID:32576942
- fuz (fuzzy planar cell polarity protein): implicated via orthology, IEA based on FUZ (Hsa)
- lrp6 (low density lipoprotein receptor-related protein 6): implicated via orthology, IEA based on Lrp6 (Mmu)
- mthfd1a (methylenetetrahydrofolate dehydrogenase (NADP+ dependent) 1a, methenyltetrahydrofolate cyclohydrolase, formyltetrahydrofolate synthetase): implicated via orthology, IEA based on MTHFD1 (Hsa)
- mthfd1b (methylenetetrahydrofolate dehydrogenase (NADP+ dependent) 1b): implicated via orthology, IEA based on MTHFD1 (Hsa)
- mthfd1l (methylenetetrahydrofolate dehydrogenase (NADP+ dependent) 1 like): implicated via orthology, IEA based on Mthfd1l (Mmu); IEA based on MTHFD1L (Hsa)
- mthfr (methylenetetrahydrofolate reductase (NAD(P)H)): implicated via orthology, IEA based on MTHFR (Hsa); IEA based on Mthfr (Mmu)
- mtr (5-methyltetrahydrofolate-homocysteine methyltransferase): implicated via orthology, IEA based on MTR (Hsa)
- mtrr (5-methyltetrahydrofolate-homocysteine methyltransferase reductase): implicated via orthology, IEA based on MTRR (Hsa)
- pax3a (paired box 3a): implicated via orthology, IEA based on Pax3 (Mmu)
- pax3b (paired box 3b): implicated via orthology, IEA based on Pax3 (Mmu)
- rpgrip1l (RPGRIP1 like): implicated via orthology, IEA based on RPGRIP1L (Hsa)
- tbxta (T-box transcription factor Ta): implicated via orthology, IEA based on TBXT (Hsa)
- tbxtb (T-box transcription factor Tb): implicated via orthology, IEA based on TBXT (Hsa)
- tdgf1 (teratocarcinoma-derived growth factor 1): implicated, TAS (m134) PMID:26366681
- vangl1 (VANGL planar cell polarity protein 1): implicated via orthology, IEA based on VANGL1 (Hsa), Vang (Dme), Vangl1 (Mmu)
- vangl2 (VANGL planar cell polarity protein 2): implicated via orthology, IEA based on VANGL2 (Hsa), Vang (Dme), Vangl2 (Mmu)

Further genes annotated to more specific terms (43):
- actl6a (actin like 6A)
- alx4a (ALX homeobox 4a)
- alx4b (ALX homeobox 4b)
- apex1 (apurinic/apyrimidinic endodeoxyribonuclease 1)
- cc2d2a (coiled-coil and C2 domain containing 2A)
- cecr2 (CECR2 histone acetyl-lysine reader)
- cep290 (centrosomal protein 290)
- cep55l (centrosomal protein 55 like)
- efna5a (ephrin A5a)
- efna5b (ephrin A5b)
- fkbp8 (FKBP prolyl isomerase 8)
- flvcr2a (FLVCR choline and putative heme transporter 2a)
- flvcr2b (FLVCR choline and putative heme transporter 2b)
- gli1 (GLI family zinc finger 1)
- gli2a (GLI family zinc finger 2a)
- gli2b (GLI family zinc finger 2b)
- kif14 (kinesin family member 14)
- lmo4b (LIM domain only 4b)
- lmo4la (LIM domain only 4-like a)
- mks1 (MKS transition zone complex subunit 1)
- msx2a (muscle segment homeobox 2a)
- msx2b (muscle segment homeobox 2b)
- notch3 (notch receptor 3)
- nuak2 (NUAK family, SNF1-like kinase, 2)
- ptch1 (patched 1)
- rnf2 (ring finger protein 2)
- runx1 (RUNX family transcription factor 1)
- slc2a1a (solute carrier family 2 member 1a)
- slc2a1b (solute carrier family 2 member 1b)
- slc7a14a (solute carrier family 7 member 14a)
- slc7a1a (solute carrier family 7 member 1a)
- slc7a1b (solute carrier family 7 member 1b)
- slc7a2 (solute carrier family 7 member 2)
- suz12a (SUZ12 polycomb repressive complex 2 subunit a)
- suz12b (SUZ12 polycomb repressive complex 2 subunit b)
- tmem107 (transmembrane protein 107)
- tmem107l (transmembrane protein 107 like)
- tmem216 (transmembrane protein 216)
- tmem67 (transmembrane protein 67)
- trim36 (tripartite motif containing 36)
- zbtb16a (zinc finger and BTB domain containing 16a)
- zgc:175280 (zgc:175280)
- zic3 (zic family member 3 heterotaxy 1 (odd-paired homolog, Drosophila))
